Organism: Homo sapiens
Source: Harmonizome dataset CORUM Protein Complexes
Set type: protein complex
Association: protein-protein complex associations from curated complexes
Measurement: association by literature curation

Genes (23):
ACTL6A, CCNC, CDK8, CREBBP, DRAP1, ERCC3, GTF2B, GTF2E1, GTF2F1, GTF2H1, GTF2H3, KAT2B, MED21, PCSK4, POLR2A, SMARCA2, SMARCA4, SMARCB1, SMARCC1, SMARCC2, SMARCD2, SMARCE1, TBP

Gene list: RNA polymerase II complex, chromatin structure modifying
Link: http://mips.helmholtz-muenchen.de/genre/proj/corum/complexdetails.html?id=3064
